Organism: Homo sapiens
Source: Harmonizome dataset NURSA Protein Complexes
Set type: protein complex
Association: protein-protein complex associations by identification of protein in complex recovered using IP-MS
Measurement: protein complex by immuno-precipitation followed by mass spectrometry

Genes (51):
AFF1, ALYREF, ARNT, ASCC3, C4B, CAD, CCNT1, CDK9, DDX3Y, DDX5, DKC1, DSG1, DSP, EXOSC10, FLG2, GAR1, HEXIM1, HNRNPR, HNRNPU, HPRT1, HSP90AA1, HSPA1B, HSPA1L, HSPA2, HSPA5,
HSPA6, HSPA8, HSPA9, HSPD1, LARP7, LMNA, MAD1L1, MEPCE, MKI67, MLLT1, MTOR, MYO18A, NECTIN2, NOP2, NPM1, NUCLEOLIN, NUMA1, POLDIP3, PPP1R12A, RFX7, SFPQ, SMARCE1, TOP2A, TOP2B, TUBA3E,
TUBB2A

Set: SC-5606 (XRCC4)
